TCF4 (transcription factor 4) (part 1 of 3)
Homo sapiens, TFLink, small- and large-scale evidence

Targets (11435):
CENPT BRD9 SCIN ARHGEF7 FST PRM2 PTAR1 CEP104 GVQW3 MADCAM1 OLIG3 MSH2 SEMA3C SERPINF1 SEPTIN8 C12orf76 CRABP2 CHRM1 TRAV8-3 ATP6V1C1 CCZ1B PDE11A H2AZ2 MAP3K9 JPT1
OGFRL1 SCYL2 SNRPD1 GTF2IRD1 PIGB CCNT1 LARP1B PCSK9 CRCP CYTH3 SGPL1 SLC4A5 SERTAD2 LMO3 MST1 MTPAP CFD SACM1L RNF220 IFRD2 PAX7 LRRC46 MAL2 POLR3D CCDC88A
IFT122 IRF2 WDR44 PPP4R1 NOL9 GMEB2 VARS1 RPAIN PDE1B LDHA PRCP WASHC4 PRDM15 RBM39 TMC8 FMNL3 NKX6-1 STXBP2 GLYCTK DOK4 RMDN2 POC1B-GALNT4 NDC1 NMRAL1 DNAJC18
APOBEC3H CRHR2 TFAP2A FNBP1 MAP4 SLC1A1 UXS1 SNX29 CPEB3 DDHD2 ADPRHL1 LETMD1 APMAP SLC41A3 PLAAT2 MUC4 UNC93A PRMT8 ATP5MC3 ALDH8A1 TRBJ2-1 RSPH3 CLTB ABCA6 SEPTIN4
NPDC1 GOLM1 PTPRCAP RTBDN DDX50 CTU2 MASP1 TMEM256 PTPRA C20orf204 TOR1AIP1 BACE2 PIGM ZNF433 VPS16 EMC4 FCMR MAP3K3 FIRRM PPP2R5A RDH8 ANAPC7 RHOV TEX26 SLC8A1
GLA SET ZNF585B CD109 ITFG2 RHEBL1 ZNRF1 RELCH GOLGA7 EXOC6B PLEKHO1 DTD1 C1QTNF6 ADPRS ASMTL FNTB TBX22 OR9G4 ITLN2 PRR4 KCNT2 MBTPS2 SSTR2 EVPLL ALAD
FAM193A SLC43A3 ASH1L CMAS ADAMTSL2 SDHAF2 BTBD19 SCAF1 YKT6 SUSD2 CRB1 STEAP1 SYCE1L ZNF787 SAMD11 HS2ST1 MRPS5 GSTO1 MCUR1 PRC1 KCTD1 DPH7 CDRT15 SEL1L YIF1B
SPIDR MAS1 ARID1A MGAT2 ELOC PDE8A RORC TENT4B SLC5A5 HAUS8 DDI2 SREK1IP1 CREBBP GAD2 RPAP2 SF3B4 FADD DDRGK1 NUMBL CCDC136 PDGFB EIF2S2 ING2 TSKS INTS2
ZNF444 SIX5 RANBP2 SLC13A1 RAB37 THOC7 CDH24 CENPM GPR141 ALS2CL MAEL RGS18 NUP160 ZNF615 SAMD4B CDIN1 CYP26B1 AMPD2 RGS3 MATN3 H2AC4 FBXO9 EMP3 CEP57L1 COX15
PFDN4 SCAMP2 TRAV23DV6 TAS2R38 CFAP410 IL6 CYP27B1 SNED1 STX4 AGAP3 RUVBL1 ERI2 NFKBID SOWAHC PTPMT1 SOS2 HSBP1L1 SEMA4B SULT1A1 SSH1 AMDHD1 DOT1L ZNF354B DPY19L3 LILRA2
ZC3H7B UQCRC2 ZNF292 FRA10AC1 ALG1 SLC6A2 NRN1L ZZEF1 CD99L2 TCP11L2 ERGIC1 ARL6IP6 RSAD1 LRRD1 CEBPE IGLV6-57 NUBPL SLC12A7 ISCA2 SH2D2A SLC13A3 GALNS IPO11 IKZF3 TRIM36
SCRN2 CLK1 TM9SF1 VPS13C MAP2K2 XPO6 STX19 SPINK13 TEX14 PLS1 MAN2A2 ANGPTL6 AARS1 NPRL3 VAPA ACKR2 EPB41 KIAA1586 CACNA2D2 FBLN7 SAP30BP SPMIP6 MSH3 ZC3H12D WDR81
TFF3 CALN1 PDRG1 PLEKHG6 BEST1 CTXN1 RAB40C MAP2K5 LRATD2 UBA1 SHANK1 DPH1 EGFR GRB10 DOCK8-AS1 NCAPH2 AVIL CARD9 ZNF395 ZBED6 MAU2 IGFBP7 PLCH2 CDCA7L PUM1
ACY3 AMPH SELENOF AK9 FBXO33 ZNF532 SF3A3 GART PRLH UBXN11 DNAH3 GALNT15 AHCYL2 H2BC21 FBXO43 MT1F HPGD DAZAP2 RASSF1 TIMM10 SPACDR CD9 ZNF540 PQBP1 TRUB2
NDUFAF8 TTC14 CEP112 PGBD4 DKK3 C4orf36 GGT7 LHFPL2 SETDB1 IGKV1D-8 RPS15 FPR3 RPTOR ZNF92 NTF4 IRAG2 IFNLR1 SLC48A1 BLOC1S1 EWSR1 CDCA7 CENPP SCAND1 WDFY2 EXOSC5
MAGED1 DENND1B MCAT GREB1L CORO1A RABL6 CCDC90B REXO5 HMBS SLC20A2 ABCF3 ANKRD27 TMEM109 MAEA PGAM5 AACS EXTL3 NOLC1 PKD1L2 ACVRL1 LAX1 TMPRSS6 HTR5A GRIN2A SLC10A7
SH2D6 VOPP1 SCFD1 FMN1 HIP1R KRTAP4-5 ZNF384 LTBP3 TMEM134 C6orf89 EVI2A HEXIM1 TACC1 IL12RB1 GNG7 TENM2 DAGLB PRELID1 SSBP3 PLEKHB1 SAMD14 ENTPD4 ZFP36L1 LTF BCAT1
SRRM2 ECT2 MTHFR CDH17 NAPG THOC6 ZNF668 LAMA5 DOCK7 IGKV3D-15 CYFIP2 ITGA4 WDR62 PET117 KDM4A TGFB2 NRGN SLC6A12 UBE2O CDC42SE1 IRF8 PLXNA1 FABP9 RPS24 AP5S1
SNX16 ZNF169 OLFM1 ARHGEF10L TP53INP1 IP6K1 SNAI3 HPRT1 MRPL32 ABLIM1 RSU1 BTBD3 TBC1D2B FDXACB1 RD3 COP1 CCDC85C DEUP1 RBM20 WDR43 SYK NEK4 KRT15 ACYP2 LCMT2
CELF5 SLC37A1 LMAN1 SMNDC1 CCPG1 NACC1 BCLAF1 HSPA6 TERF2IP LRP12 MRPL9 KHDRBS2 SIX4 PHACTR4 IDH3G TBC1D1 APBA2 SPATS2 STRA6 ZNF891 SPDYC KREMEN2 ZNF385C DBN1 EIF4E
ZBTB48 XPC ARID2 MARK2 SYTL1 SIL1 DEDD FAHD2A RPL37 LIAT1 RPS27 DACT3 PLA2G5 ZNF569 ADGRB2 WDR26 PAF1 IFT74 SP1 HBS1L TEP1 PDXK CRELD1 ENTREP3 NCOA2
PDIA5 RC3H1 KRTAP9-1 CCDC157 LCN12 SLC4A8 PSME3 TRAPPC1 DENND4C MUCL1 TESMIN ANXA2R UNC79 PER2 DCUN1D2 UBAP1L ENPP5 PROX1 RECQL KDM4B CLDN22 SNX2 ZNF268 ATAT1 GAL
ELF2 ARHGAP39 C5orf15 SDR39U1 TIGIT REV3L TWSG1 MRRF MB HSF1 SHCBP1 ZNF703 RSBN1 PRSS27 SMARCC2 NEGR1 RASAL3 IQSEC2 SLC43A2 KBTBD3 BUD31 AGPAT3 CASTOR3P SPHK1 TSC1
FHIP2B SOS1 SAFB CCDC9 SGPP1 HEXD CCDC88B UTP4 NUDT9 SOX7 CFAP92 ZNF592 TP53BP1 GANC AK4 N4BP2 PYGM ZPR1 TERF1 GAB2 EYA1 ZNF33A LZTS2 IDH3A URGCP-MRPS24
UBA2 RPL38 RCOR3 PDLIM2 EPHX1 RBM42 RHOH FBF1 EZR TRAPPC12 GPR183 AK2 UBE2T UBE3B UNC45A AUP1 ERMN QTRT1 CATSPERH HAUS5 ZNF322 ZNF865 CHMP6 WDR90 ITPR1
APLP1 ZNF554 VASH1 GPAT3 ZNF185 PPP1R1B THOC2 NDUFA11 TMEM106C TM4SF1 B4GALT4 EPN2 FITM1 GAL3ST3 H2AC6 TRBV6-6 ZDHHC3 ZSCAN10 RNH1 FNBP4 PLEKHN1 PUS7 TDH SFTPA2 TMEM167A
SGK3 METTL1 TMEM177 CIMIP2B ALDH3A1 MGRN1 CCDC86 LYSMD1 LHFPL4 TRPC7 SNX14 RPS20 SNX20 ABCB6 ROR1 ZDHHC9 KCNAB2 SDHB CPNE1 ZBTB1 MGAM2 BSN FOXO3 SKAP2 AP1G1
NCAPD3 GPR68 SERGEF NDUFAF6 GNPTAB BRI3BP SLC26A10P PPEF1 HOXB1 OCSTAMP ANKHD1-EIF4EBP3 GLRA3 EFNB1 PARP16 HELZ2 NSD1 RANBP10 FAHD1 PTPN1 PANK2 SEMA6D MARCHF10 TOR2A MCF2L SSRP1
ZNF597 THRA TMEM116 SLCO2B1 ZBTB38 PHF5A KCP APLF RAB3D CEACAM1 INTS4 ANKRD13B H2AZ1 MAD2L1BP GTPBP6 STAT3 EVX1 PFKP RTKN2 GOLIM4 NPAS1 THAP11 TRAPPC6A GDF1 ZNF25
PRKCE GAS2 C1orf198 METTL25 CXXC1 PXN RBM27 TRAV5 SIGLECL1 RLN2 ACBD3 RASGRP3 NTM PDK1 SHANK2 ATP6V0C TMUB2 EFHB PKD1 SUPT4H1 ATP5MC1 IPO9 SLC6A6 MIR9-1HG C8orf58
UBE2F SLC22A23 TMEM14C KCNN4 FYTTD1 STRAP GPX4 DNAJB5 ACBD7 SPEF1 PRELID3A ITGA7 ITIH1 CXCR5 ARMC1 ZNRF3 CWF19L2 RPL7A ADNP AURKAIP1 CES4A CDKN1B PAPSS1 GRPEL2 DPY30
NCSTN DELE1 STARD5 SNAP25 A2M INTS8 ATAD3B AJAP1 ERBB4 GOLPH3 ALG8 LMLN FNIP1 COMMD10 LIMK1 C2CD3 ART1 RPS21 KCNK16 TUT1 BLOC1S6 SARS1 TRIM56 TMEM170B LMAN1L
REEP5 PPP1R15A AKAP11 DSG2 OSR2 MAMSTR CHD7 ANKRD6 TBC1D19 SMAD7 DHX30 RAB5IF HMGB1 ADCY5 IREB2 KLHL4 MGLL LIN28A CIMAP1C GLCCI1 MYO5A CDKN2A ENTPD6 MPST RRM2
SMKR1 STRN3 MNAT1 IMPDH2 AFF1 HGFAC NMT2 PCNT GLT8D2 BCAN ATR TEX10 ATF2 ZNF446 MNMIP1 SLC35B1 AKIP1 TMEM94 DDR2 MND1 XPO5 OGT RPS18 ZNF425 DIXDC1
GPX2 TGFB1 ARRB2 HASPIN POLR1G DRD2 RABEP2 CHPF UBAP1 ZKSCAN5 STAB1 CPNE2 GINS3 PRR15L DPAGT1 TMEM121B CCDC200 LRRC49 U2SURP MRPS18B CACNA1G SLC29A2 C1GALT1C1 OGA EIF4B
QKI ERCC5 GAN RPS25 CPSF1 RNF225 TRDV2 PLP2 TMX4 PLEKHG3 NPC1 CFAP251 PPP1R36 ENGASE FHOD3 H2BC3 CLEC4C CYGB PCM1 RORA VPS26C NOL4L ZNF232 BAG5 CPAP
ARHGEF28 CDNF CIITA MBOAT2 PUS10 LMO7 DYNC2H1 GOLT1B VAC14 BRWD3 SH3GLB1 MCU GTF2B TLR5 UMPS WEE2 BCL7A EMC10 NUDCD2 ARHGAP4 TXNRD2 TSKU SAMD3 RHOC CA4
OSBP2 TRNAU1AP ALG14 PPP1R26 CD84 CPT1C DENND2B GNE F3 PHF13 ENOPH1 ZFP90 HRH1 TRMT44 RETREG3 CENPX CEP128 SLC67A1 NDE1 TRIOBP LRRC43 CARINH MOCOS ATF7 VPS4A
RYR2 GATAD2A FLII SPCS2 LYSMD3 INS-IGF2 MARVELD2 SLC5A1 PLEKHG4B EIF2AK2 PHTF2 RNASEH2B ZNF875 WASHC5 SARAF RPS7 COXFA4 STT3B TMEM67 EPC1 PDCD11 TIMM8B BCL11B IGKV3-20 SEPTIN7
EXOSC3 PTCRA H1-0 IMP4 ZNHIT6 PRRC1 IVNS1ABP ROGDI SRSF7 FAM228B SYVN1 HHEX JUN RASSF8 TRIM24 KICS2 CEP70 ALOX5AP MYBPC2 NPIPA5 CDPF1 NSUN4 TNRC6C ATMIN PCYT2
WNT7B PEX3 BPIFB3 NSMAF CEP41 ZNF396 RAB25 VMA12 PHOX2A DDOST POLR3C GSC SPMIP2 NPM2 NREP MPHOSPH6 TPK1 DMGDH CKS2 MYLIP TREML4 NRG4 OASL CYB561A3 NRIP3
SCAMP4 TEK RSPH14 AMIGO2 FBLIM1 URM1 DPP10 FBRSL1 EMB ABL1 GMPR BEND6 TSPAN10 CES5A AAAS DHX34 DYRK1A MDH1 ZNF350 TMEM126A HSP90AA1 HEXB HES6 FNDC3A LMBRD2
DHRS4L2 NRDE2 SRGAP2 PIGN CD1D SYNPO2L HAPSTR1 GTF2A2 DNMBP MDN1 UBE4A TMEM39B LTBP1 ABHD16A PANX1 FCER1G PPFIA3 RBP1 MCOLN2 ENY2 FLVCR2 TULP1 NR2F6 SLC2A5 PDCD6
ONECUT3 PTPRE LCP1 SNX15 DUOXA2 PSORS1C1 POLR1D IGKV3-15 KASH5 GDF15 NDUFB7 GRIN2D FTCD CD27 S100A2 ZC3HAV1 PDCD5 LZTS1 HSPA4L ADRM1 RNF157 TBX2 SFTPC NOTCH4 NFKBIL1
KRT3 TM9SF4 ZNF280D TMEM43 TMEM123 DHRS7B WBP1 VPS33B SYN1 MACO1 EFCAB12 RNPEP NSG2 MED24 STX10 OSBPL1A PRKAB1 ITPK1 FBXW7 LYSMD4 POLR3B TSEN2 SNX9 GLOD5 SFTPA1
SINHCAF WDR97 B9D1 FHL3 RNF144B MRPL42 ZBTB7B MRPS17 PIKFYVE FGF16 TRIM52 C1QL3 CLIC3 SEC16B BTK ACOT8 GFM2 UBE2Q1 GTF2E1 NINJ1 KMT2D TAC4 SMAD6 TLN1 SFMBT1
RFFL DCAF10 SLC12A6 GPATCH2L FBXO46 FYB2 IFT52 SOHLH2 CNTNAP2 PLAAT5 FAIM2 EIF2S3 PRSS23 SVIL MED4 PRKAR2B DPP6 PARVA SEC22C KRTAP5-4 GPR137 MOGAT3 MAP3K20 MOCS3 PPP1CC
IER5L TRIM41 RYR3 TENT4A EZH1 H3-5 RGMB CHMP1B ZNF324 SHLD2 CHCHD1 PBLD MYH7B ARGLU1 PDGFRA CD274 TMCC3 USP36 ATF7IP2 PTPRF GCGR CIPC FNDC3B MACC1 INKA2
GSDMD COMMD6 FGD3 MCPH1 GLYR1 ME1 FSIP1 POLR1F TTYH2 PXYLP1 TRNT1 KCTD15 STX8 SNRNP27 COX14 DDX27 CORO7 TENM4 MPPE1 KGD4 GSDMC ABTB2 KY PLEKHG5 SELENBP1
ASNSD1 GPR21 CYP2F1 CYP4F12 PGPEP1L SRCIN1 SEMA3B VIPR1 IMMT ANKRD23 ZNF200 TMEM120B PCSK2 CAAP1 COX4I1 ZNF480 SLC18A1 SHB ANKS3 LARP1 QPCT GABARAPL1 DNAJB4 MIEF2 DLEC1
SLMAP CDKL1 AGAP2 TAB2 ITSN2 MAP3K14 NECAP1 PLEKHF1 CCDC30 KHNYN HERC1 PTK6 TNPO2 PGS1 FA2H ACSM3 PACRG CTNNA2 DNMT3B MAP1LC3B2 SMYD4 FAAP100 PPY TPCN1 GOLGA1
MIR1915HG KLRC3 GLIPR1 KRTAP5-1 SZRD1 ZIC1 VEGFB ABT1 YWHAH OSGIN1 SLX9 SRCAP PABPN1L VSIG10 TNFAIP2 ERCC3 MAT1A RPS27A GPAT4 CYCS VPS37C SLC26A1 AP5M1 DNM1L CMKLR1
PTGR3 TAF6 MYL12B ADAM33 ZNF814 HINFP FGFR1 DTNA RPL37A ASPHD2 CHD4 MAPRE1 MS4A8 TMEM245 HNRNPLL RETNLB CCAR1 CDCA5 EARS2 ST6GALNAC3 MTFR1L ARHGAP19 AFP MAPK8IP1 SLC35E2B
SPON2 RAB11FIP3 HOMER2 PCCA ZNF521 NEIL3 IKZF5 LZTFL1 ADCY1 FN1 ATP2B4 PMFBP1 ADGRG1 ATXN1L SPP1 SLBP ITIH2 RINT1 SMC6 NEIL1 RND2 BMP8B MTRNR2L8 ATXN10 TTYH3
SORL1 RAPGEFL1 THAP2 VWA3B ABCA4 OAT TMSB4X SH3TC2 MRPS31 VIRMA SLC38A6 ANKRD22 C1QTNF1 LMTK1 ARHGAP44 ADCY6 ANKRD28 ADH7 VWA7 GGNBP2 LBR BDKRB2 FYRD1 IRF2BPL NEU4
ELOVL5 BRPF3 MCL1 TEX38 PHRF1 NLRP1 CCDC138 UBXN2A VCAN TMEM40 UCP2 STAP2 DOCK8 LGR5 KIFC1 PPP2R3B BEST4 UTP18 RPL36A-HNRNPH2 TXLNG OTOA PLD5 TMPRSS15 DYNLT2B MDGA1
CCDC63 CTU1 AP3B1 CCDC9B DENND4A RGMA GSK3A SAXO5 ULK1 MMADHC RNF114 SPG7 PYCR2 CEBPZOS TRPC6 CRYBG3 PRSS38 LBX2 KIF7 ANO7 CXCR4 ETV1 OXCT1 FAIM EIF1
GINS2 EML6 ALOXE3 MAZ FAM219B MINDY1 MED16 DYRK1B ZNHIT2 MYCBP SPATA17 CNIH4 TSG101 SLC37A2 MED27 FAM135A MORN1 CASK GEMIN8 CTSV FAF1 CDK4 RNF139 YBX1 IGF1
CORO7-PAM16 SPACA5 FLYWCH1 CLYBL CLUL1 LTB FRAS1 LOC102723971 RNF7 OSM IPO4 B4GALT6 NLRP13 CCDC180 SENP5 ZNF280C CTNNB1 SLC51B BAP18 C8orf33 ZNF829 PSMC3 COX6C TIPE2 MEX3B
ZNF706 LBHD1 VSIR MAB21L4 RUVBL2 MEF2D MTMR12 CD82 TRAF1 AQP1 ANKLE2 CYP4V2 SEPTIN10 RRAGA PLXNB1 HMBOX1 PRRT1B OR13F1 AKAP7 SLA2 SDR42E1 TIGD2 C14orf93 DAPP1 DCAF15
PARVB SYT17 ZBTB11 DRG2 OCM STOML2 KIAA0586 CES1 C19orf81 RBM12 ADAMTS4 ZNF564 SEPTIN11 PTEN MDC1 MAGEH1 ZNF217 FOLR1 GPNMB IRF9 XXYLT1 EVL CHMP4A DPEP1 HPDL
STAT6 CCND1 NEK1 FAM13A PLEKHM1 CEP55 URB1 TM4SF5 TM7SF3 TBCK DENR MAPK15 OC90 TXNL1 HMGXB4 CREB3 NSA2 VPS41 ZCCHC4 BZW2 ZBTB41 CISD2 C9orf153 GABPA LRFN2
H2AC20 NLRC3 MRPS11 MYOF SLC22A12 DOP1A TBK1 AHRR SYSRN GUF1 SGSM3 NUP155 BCL9L SLAIN2 CELF4 UCHL1 SLC25A1 HLA-DPA1 AKT2 ZNF774 HNF1A CYP1A1 ZNF696 VPS28 PRKCB
DOC2A FASTKD4 CABIN1 SETD9 DNAJB11 DALRD3 SMU1 ZFYVE27 NDUFS4 SACK1D AREG SGO2 CCDC69 LPIN3 RCN1 CISD1 C21orf58 USH1C ZSCAN25 PRSS36 GMFB C3orf80 PUSL1 FLNC PTP4A2
ITCH RASGEF1A SIMC1 LPCAT2 SFT2D2 OAZ2 SPEN TPST2 CBX7 BCAM SEC22A TLE6 SAXO6 GREB1 CSMD1 SEC24A ZW10 CBX3 CSRNP1 CTSZ KNSTRN RANBP9 LDAH C5orf22 ZSWIM6
PRSS22 MTHFSD PDZK1IP1 ARHGEF40 FGF18 TPI1 FGGY NDFIP1 ARHGAP25 MSANTD1 CCNJ HNRNPUL2 FBXO15 MTERF1 TRIB2 BCL7B RAB12 DBP TRPC5 JAZF1 PEX19 LRRC74B SLC22A1 ACTR3C ADO
TNRC6A IFT80 DHDDS FMO1 DNAJC30 ZC3H18 GNB1L SMG5 TARDBP PDLIM5 MRPL34 CACNA1C SH3BP5 FOXP1 HECTD3 SEC11A WDR36 CELF2 TCEA2 MOB1A FAM227B LY86 AFMID FKBP5 CD86
CCDC6 MMP17 GTF3C1 CAMTA2 ARHGEF4 EGFLAM ARHGEF38 CAMKMT ZNF669 HDGF ITPRIP SCRT2 C20orf203 DISP3 SNW1 CMTR1 EPB41L3 YLPM1 NOS1AP NAPSA FAAP24 CEP131 KRTAP1-3 ZNF277 PPIL4
ZNF747 ALDH6A1 TNS4 REEP6 PPOX LRRC72 MCTS1 CARF KLHDC2 SLC4A3 NAE1 C16orf46 SLC13A4 TGM6 GRPEL1 RMI1 TXNDC11 SRSF5 TRAJ49 SCGB1C1 EIF5B H1-2 VAV3 RPS15A LINC02898
EIF4E3 TMEM181 PXK CDRT15L2 SLC67A1-AS GPC1 TEAD3 ARL2BP DZIP3 PPP1R3D PTPN23 ALK SCGB1D4 CHRNA5 RBM19 RBBP4 AGK MEGF8 CDV3 PVALEF LVRN ENG IGLV3-21 ATP8B4 PCSK7
MARCHF1 UCKL1 MFSD8 PLA2G6 HSPA5 BRF1 DIPK1A ANXA5 IL7 PRPF4 TRIM38 KRTAP5-5 ZFP36 MAF1 DIS3L2 FIGNL1 RPL28 PIGS IL38 SPATA24 GSTCD TECPR2 CCDC194 C17orf113 TSNAX-DISC1
HSP90AB1 SMARCB1 MACROD1 TLR10 PDE1C DCUN1D3 RMI2 HAUS6 THRAP3 SRP68 CCDC141 KDF1 CSNK1E MAP2K7 CEP89 MLLT11 FPGT CRABP1 MRPL55 TMBIM1 TET2 GALNT6 MRPL39 ACTA2 DHX58
CDKN2D ADAMTS1 TNS1 EDIL3 PRAP1 IGFALS SLC25A42 STRBP C11orf91 PPP2R5E SLC14A2 HELZ WARS1 DONSON TRAV8-2 L1CAM LIMD1 ESYT2 PAXX CAPN1 BLK FAM111A RPS19 NLRP7 NOL3
ZNF827 AHI1 NRP1 B3GNT3 TMEM39A RAB18 NCAPG2 ENTPD8 HECA TTC38 AKIRIN1 EPSTI1 NOP9 HSPG2 FAM169A UVSSA GON4L MYO1H LAIR2 NUBP2 COXFA4L2 CEP85 FAM216A LRRC47 FAM174A
ALG13 CYB561D1 IARS2 PROSER3 CHKB LRP5 KIFC3 ICAM2 EXOC6 RAB35 MATR3 INTS12 VASP AQR SNX27 HEXA HENMT1 ATOSA RAF1 TMEM184C DDAH2 TAPT1 ENPP3 TKFC TAS1R3
ATXN7L3 CALHM2 NCOA5 IGKJ1 ZNF830 NAA20 ZNF764 CATSPERD KSR1 ANGPT4 ANKRD11 TSN EXOC3 KIF12 MRPS27 JCHAIN FBXL8 RNF166 UXT C19orf25 C1QTNF8 MRPL24 CCDC92 PIK3CA CYTIP
CPNE8 LRRC4C ASS1 S100A14 LGALS12 FAM180B CALHM1 SIPA1L1 WDR27 ZNF770 VWA5A CTTN RAB36 YOD1 CCDC188 ODAD4 SEPTIN2 MOGS SERBP1 DLGAP1 C11orf52 AKAP1 WLS MC5R CLPS
DLG1 WDR64 GABRR1 TPCN2 KRT13 CHMP3 GCAT GPR18 FAM171B TGFBR3 WDR49 EIF4H TP53 STK35 CRADD MYLK3 MISP3 CCNI GSDME TMED7 PKMYT1 PRPF8 MDM2 EXOSC1 CTTNBP2NL
CREB3L1 EXOC5 CLSTN3 TXNL4A MTMR10 SEC23IP IP6K3 PGM2 CNIH3 HSDL2 METTL17 WWP2 ADSS2 STIM2 GPX7 TRPT1 RIC8A PSMC3IP RNF111 TIMCC KIAA1328 CNIH1 ZBTB12 DUSP15 ARPP19
SKAP1 IL3RA TNFSF8 DCHS2 NHEJ1 CBFA2T2 NAAA POLR1C RGCC EBPL NFU1 TMEM219 TERF2 ABTB1 VLDLR FADS3 DCPS NCBP2 CALM3 CREB3L4 HILPDA ATP6V1G1 MYNN MARCHF6 PGA3
ASXL2 CSPP1 TBR1 SNAP29 CYP2E1 SLC25A44 ZSCAN32 KCNIP3 ZSWIM8 PARP4 IRX5 SDK2 EFHC2 HEATR5A LHX2 IGKV3-11 TPRN SCAMP1 SPRED2 SHFL ATP10D PDCD2L LRTM2 GMFG KANSL1
SYT12 TAP1 RAMP1 ESAM DARS1 YARS2 REPS2 IFT172 AKT3 GPX1 GABBR2 EMX2 GRHL2 ZFP91-CNTF EIF4G1 PEX7 IL7R RFX3 NUDCD3 HAPLN3 WDR24 TYW3 SSX2IP SLC39A8 TTC9
TH PEAR1 NOP56 FHIP1A C18orf32 CRYBG1 FERD3L SCMH1 GABPB2 KRTAP10-6 TPGS1 ATXN7 ZSCAN16 CERCAM CNNM2 FGF20 RNF144A H2BC11 THRSP MPDU1 PURA SMAP1 MRPL48 GRAP2 NCKAP1
SEC23B TRABD RPL36AL HSD17B7 CARS2 MROH6 PRKAB2 BMP5 LIN54 CSF1R HSF2BP SLC35E3 SRGAP3 FBXO21 PTPRS EAF2 RALA SLC12A4 CD37 DHRS9 CCT8 RAB6A POLR2M RASGEF1C UBE2C
LEF1 BET1 EGFL6 PLA2G4B KCNJ12 NDUFAF1 PLPBP BGLAP EYA3 ACTMAP RAB30 TMEM244 UNC13A H2BC9 P2RX5 ZNF593 ARK2N ZBTB46 C6orf141 ZNF17 OCLN ZCCHC12 ZBED8L DUSP5 SULT1C2
BCL6B CEP63 TARS1 FCRLB MCRIP2 GATAD1 PC CERS5 KIF2A RPL18A FERRY3 SETD2 MAP4K5 TSPOAP1 GTPBP4 LRRC8E OST4 ATP6V1C2 ABLIM2 RCOR1 IL5RA OIP5 RNF213 MTERF2 GDPD2
MRPL22 PITRM1 DPM2 FAM107B RIPOR1 CYB5R4 THBS4 GARIN5A CENPC ABHD10 TRMT112 CDHR3 TM2D2 BLOC1S2 DIAPH2 ANKRD13D RAB5B CCDC27 ERC1 WNT11 GATB RBAK ZNF518A NUCKS1 CMTM4
CRELD2 SNRPB2 FBXO31 LXN SETD1A C1S TRBV6-5 ZBTB7C RBMS1 MAT2A SFXN3 KDM1A NXF1 NR4A3 DUSP26 STK40 TEX2 GTF2E2 AFG3L2 ITGB5 USPL1 DPP9 MOV10 ZNF585A SSU72
GIT2 PDE6D GPANK1 ADCYAP1R1 PAPOLG ADAR CDH3 SERPINE2 TYMS ANKRD37 GAPDH NRARP LIMA1 PPIA TCP11L1 CHCHD7 RAPSN SNAPC4 HIF3A GNA11 ZIC2 TRMT61B ZNF304 ZDHHC13 CFLAR
SNX1 PLA2G12A TNNT3 IZUMO1R GALE TSPAN32 PDCD1 MTDH SRGN TEDC2 RAP1A VARS2 TMEM38A BORCS8 RPL31 MDK ADAM10 EDEM2 RFX2 LAG3 FSD1 GALT ATP8A1 NAT9 MYBBP1A
C2CD4A HNRNPDL PJA1 WDR37 DNAJC19 PSMA3 DOCK10 LAMB2 THEMIS2 IGFBP4 TGIF2-RAB5IF EVI5L OSGIN2 SAR1B RASGRP4 FFAR4 NRL C1QTNF2 ASPM HSCB PPM1A NXN EIF5A C2 BORCS6
SERPINI2 EHD1 FASTKD3 TUBG1 CENPU NLN ABHD13 ARMC5 SERPINB1 DCLK2 TLR1 H1-10 HJV KIF9 TPMT PEX14 TMEM132A ST8SIA5 DYNLT3 CXXC5 MACF1 SPG21 DNAH10 ZCRB1 ATP1A4
CDKL3 VMA21 PMPCB DCAF7 C5orf24 EEFSEC TRIO DERA BLMH MEMO1 FCER1A VRK1 PIK3C3 PRR15 SPINT1 TMCO1 ZNF233 FMNL1 FBXO16 NPTX1 THRB SERPIND1 MVB12B KATNB1 LSM7
MYL6B TRBJ2-2 TOP1MT TEDC1 TEAD2 BRK1 POU6F1 DNAJC25-GNG10 NXPH4 SLC44A1 CDR2 SBF2 MALSU1 NDUFA5 VPS11 PTOV1 AP1M1 PRDX1 STX18 TMEM216 FRMD4B BCL2L13 NAT14 FOXN1 ATM
PPARGC1B CBR1 ARK2C SNRNP200 MTCL2 FKSG49 PNO1 PHYH TOGARAM1 CC2D1B MYO1C CLCN4 SGTA DNAJC28 BAG6 APC PCBD2 CAPN10 MBNL1 DHTKD1 THEM5 REX1BD HAUS2 PDZD7 TMEM63B
DOK7 SIRT7 MRPL58 CALCOCO2 ZFP82 CCM2 FAM221A G6PD WDR76 CCR7 EFNA5 MICALL1 KANK3 SLC35G6 PRPF40A METRNL SLC28A3 ZBTB35 ZNF581 AAR2 IL6ST REM1 KLK2 NAB2 MAD1L1
TNFAIP6 TTLL11 ESYT1 SCNN1B TTF2 WDR59 ADPGK SLC17A2 SLC6A3 GPR148 MYO7B FRMD8 NKAIN1 MKS1 DNAJA1 SORBS3 USF1 TRBJ2-3 GABRB3 CPLX1 DRC8 RPUSD2 FHL1 DBNDD1 POLR2I
CACNA2D4 CASTOR1 GPRC5C ZNF101 NWD1 PPM1M SENP1 CCL19 SCTR INTS9 EDN2 RTN1 OXSR1 NOS3 TMEM178A MCC TP53I11 SAC3D1 ABHD6 PSMA6 TXNL4B LUC7L2 NUGGC RPS3 SUGP2
BDKRB1 NUDT1 INF2 BIK ST3GAL5 FASTKD5 LNX2 HDHD3 C2CD2 POLR2D AOAH MCOLN1 HNRNPH2 TSPAN33 TRAF7 DRC4 BLTP3A C19orf48P PALLD TEX261 ATP8B1 EGFL8 AGTPBP1 SLC4A1AP LAMTOR5
ENPP4 APCDD1L PITPNM2 SYNGAP1 KRT7 MMP25 CNPY4 C4orf46 TRAPPC10 DRG1 SLC2A8 NFATC1 SNX3 UBL4B GPBP1L1 ZC3H6 DYM GDPD3 FAM3C MRPL28 SEC13 CCDC110 ALG3 TMEM45A SNRK
CLPTM1 MRPL11 PAK1 PRSS51 CDC42EP4 KLK10 DNAJC9 MXRA7 VDAC3 PNMA8A MRPL21 DMRTC2 ZNFX1 RSF1 CSHL1 TINAG RHPN1 S100Z ZNF589 ZC2HC1C NDUFC2 RFESD CFAP54 INMT-MINDY4 TOMM70
WDR82 ARL4A SRR EGLN3 TOB2 ILRUN REM2 ADCY3 HMG20B LRRC27 EIF3G MAP3K11 RBM8A TAP2 UBA6 PDK2 IL17RB ZMIZ1 CCL4L1 CDH1 TNFRSF13C SDC3 KANK1 CES2 IL11RA
MAPK10 ATL2 CSF1 KCTD21 MAN2B2 KLHDC3 GABRB2 MBLAC2 OLFML3 PILRB EDNRA ORC2 RBM18 ANGEL1 MRPL54 FXYD3 MATCAP1 NDUFS1 CNOT6L SELENOI PSPN UGDH ARHGAP6 GCLM EVI5
GORASP1 NSMCE2 COL27A1 SCAF11 UBE2J2 MT3 PI4KA COA1 B3GALT4 USE1 FCGR2A KRABD1 MRPL17 POLL KNL1 CD300C ACSF3 POLD2 STK10 CYLD MIB2 PSMA2 MFSD6 RPE INTS11
PYY PWP1 AREL1 C11orf96 CIDEA CEP135 GALNT2 ZBTB45 CNR2 PRMT2IP INPP4A RAB5C RIGI UGT1A5 PPP1R12B IL19 IL17RD B4GALT1 GGT5 IL23R DEGS2 PALS1 FBLN2 NCBP3 IGLV4-69
DLGAP2 RNF141 RBAK-RBAKDN PLEKHD1 SEMA3F CENPS HEATR1 SLC66A1 LIPA CCNL1 RBM25 XAB2 NICOL1 CCDC146 SRRT HSPH1 DDX51 ARHGAP5 REC8 NDST2 ACTN3 WDR86 RNF168 IMMP2L ITGA6
AK7 GPR162 SULF2 KXD1 DPYSL4 TIMM50 ZNF821 PADI4 NLE1 SEMA5B TGOLN2 PTPN7 KLHDC8A MT1G IBA57 NRP2 SLC34A1 POU3F2 MVD RPF2 KDSR CLDN3 G6PC3 ZNF629 MPHOSPH10
DRC2 ADGRD2 PANK4 OBSL1 MPC1L ZNF415 DNAH7 KIAA0513 POU4F1 CLIP3 OLFML2A IGHV4-34 AZIN1 B3GNT6 NR2E1 TBX1 ZEB2 ATOH8 IFNL4 CHTF18 KCNS3 ADGRL2 HUWE1 CX3CR1 FUT1
OBP2B MRPL45 LAMTOR4 APRT PDIA4 RAB7B IGSF11 MRPL43 GOLT1A EDEM1 ZNF570 MAGOH DHX57 PRR5L TRPM7 LOC440313 TRBV13 PHGDH DPYSL5 TPSD1 SLC25A45 FGD6 AMDHD2 EMSY PRR3
SEC63 ZBTB6 IFT46 SPATA2 LAMA3 OSBPL7 AKR1C3 APBB1 CD36 SF3B1 ACSS2 CIAPIN1 ZNF148 SF3B2 TIAM2 CMSS1 BPGM IL23A PRKG2 ATP6V0A4 EEF1G SORT1 MAF LARS1 MPP2
METAP2 TOPBP1 PSMD2 RBM4B RCC2 MMEL1 CYP4B1 CADPS2 IGHV3-49 HMOX2 SERPINB8 NEURL1B AAMDC ZNF799 COA8 TEX22 CLCF1 COX16 SBK1 TRPC1 CACNG4 ADAT1 LANCL2 WNT7A PPM1L
RDH13 PPP1R13B THUMPD3 NSUN2 FSTL4 UBR7 PRKAG3 TSACC XRCC3 DNAJC3 RFLNA DSTYK STARD7 PRDM1 ORC3 GIGYF2 NOMO1 TGM5 MTHFD1L NCOR2 RHBDF2 LMNB2 PRKD2 PHF21B ANKRD17
MSX1 BIVM-ERCC5 IL22RA1 DNAH1 NTMT2 ASXL1 TYW1B ZNF385A SLC33A2 TTYH1 ARL14 RNF150 NMD3 NLRP3 LRP3 CPAMD8 MRPS30 PRKAR1B MYO10 MIOX RASL10A PSME4 NOD1 FYN HDLBP
CHCHD5 POLR2A PCID2 CELF3 RGS7 SPACA6 LILRB4 PIAS1 ANKRD65 RAB1B USP33 EPOP TRAPPC13 SYNE1 P2RY2 IKZF2 FLAD1 MRPS6 USP53 RALGPS1 SETDB2 MYORG BLNK PPFIA4 ATP5MJ
OLFM2 ICE1 UQCC4 TMEM17 SCD5 CBFB IQCC GBF1 FARP2 GGPS1 BCAR1 EPS8L2 KLHL22 ELK3 RIOK2 YTHDC2 RNF212 MAB21L3 EEF1B2 MANBAL CHKA TMEM229B SLC35F3 PSMD3 RWDD2A
NUB1 FMO4 FASN LRIT2 CRNKL1 CACYBP STEAP1B HRH3 RNF6 SPATA20 MAN2A1 HEMGN SLC33A1 STMND1 PNLIPRP2 YDJC FOLR2 RNF31 C19orf38 SAAL1 COQ9 RDH12 FOXN3 SAE1 HIKESHI
ZNF438 EDRF1 ZNF837 AP2S1 ZNF442 ZNF19 ACTR10 LRRC59 ZNF763 MPRIP IGLV3-1 GCDH NME3 CD1C SLC29A1 CAPN7 PHLDA1 PTPN2 HSH2D SEC14L6 COL1A2 LPIN2 ONECUT1 CDK5RAP1 AGO2
HAND1 CIRBP C14orf180 PRELID3B RGL2 COPZ1 KLHL23 ZC3H4 DERL3 UBL7 ARHGEF3 ABCB10 ZFPM2 ITGB2 APOC2 ZKSCAN8 PRR18 TKTL1 PYURF AMHR2 ITGAM RSPH6A SLC16A6 TIGAR NT5DC3
ADNP2 YBX2 GLIS2 ERICH1 DTL MUTYH ZFAND3 FDFT1 ATF4 GLMP EPCAM GPX8 CALM1 TSEN54 ZC3H7A VMP1 NRDC UBA7 TMEM87A MAP1LC3B EIF4A3 PLPPR1 MRPL35 PAIP1 FBXO25
INPP5A THBS2 SMIM15 HNRNPUL2-BSCL2 MGP LIMK2 TGFBI PRUNE2 SUGCT TMEM131L UCHL3 DDX19B LCE3A FZR1 STOX2 TDRD1 SGCA ISOC2 PEX11G MSRB2 AP4B1 CYP2W1 SLX4IP MNT CCDC91
CREB1 ANO2 HCN2 SFI1 ARHGEF39 BIRC7 RITA1 AGPS TENM3 ETV2 DNMT1 MYL4 NOL10 EIF3K CENPV MPC2 RPUSD1 ARMC10 IQGAP2 TPM2 DOK2 FOXJ1 RNF14 JMJD4 CRAT
DESI1 CDAN1 FAM9B ZNF2 UNC13D ATP6V1E2 DPP8 ERN1 TMEM179 SMC5 MLXIPL EFTUD2 XYLT1 TEC CXCR3 RNF121 CEP126 STPG1 PARM1 CMTR2 TRIR LYRM4 CALCRL ZNF281 SLC30A9
EGLN2 WBP2NL OMA1 IGLV9-49 FAM219A MARK1 CLEC18B DLL3 ZNF263 CCDC12 PIK3IP1 IFNGR1 CAB39L TRPM4 PIN1 IQCH TCF19 SLC49A3 KIF2C SLC2A9 PAM SULT4A1 GABRA6 SLC1A4 RFTN1
OTUD6B EIF4G2 STRN ASAP2 NDUFB3 MARK4 TGFB3 PRAG1 MAML3 ZNF302 ZMYND10 OAS3 KCTD12 PDS5B SERPINE1 CYB561 PREX1 TPT1 ARID5B NMT1 ABCC8 PRMT2 CENPF TMEM250 JAG2
VEZF1 UNK SNTB1 PICK1 CREM MYDGF RAP2A CDS1 FBXO40 COX17 GIT1 ALKBH1 PRMT7 SYCE2 DOLPP1 SPTY2D1 ATXN2L NCOA3 FAM174C HSD17B3 ABL2 KRABD3 RDX ALDH3B2 FTL
CERT1 ERICH3 HNRNPF POFUT3 MSMP IL1B ZNF497 PROB1 TLDC2 HIRA GLIPR1L1 COMMD2 SP5 TRIM39 ERMARD DNAH5 MSR1 ENPEP ZC4H2 FAM76B GGCX TEKTIP1 MYL5 TMEM266 ACADVL
CSGALNACT2 HDAC2 OGFR CRIP2 SLC30A6 BRME1 SPINT2 POLB GLG1 ERLIN1 CYB5A SMARCC1 CNPPD1 DNAAF10 CALCB TMEM130 HSD17B8 RAP1GDS1 SIGLEC11 TICAM1 SCNN1G NUFIP1 WNT10B TMEM231 DUT
RNF186 HIBADH MYOM2 SHPK RIC1 CDYL2 CAMKK1 ZFAND5 KLHL42 CIC CBR4 MAPK1 YTHDC1 KLK11 PIGC PRKAG1 FBXW2 DESI2 GTPBP1 LILRB1 CYP26A1 TAC3 PLEKHF2 RNF126 ASDURF
CNGA4 DNAJA2 IGLV5-45 TMEM210 KIF18B GOSR1 CD72 CD74 UPK3B RAD51D MINDY3 VGF DHX37 GSTM4 LACTB PSMB6 ST7L PRADC1 UNKL PTCD1 WRAP53 KLF6 NNT SUPT5H LGALS9C
FIS1 SLC1A2 ABCC11 HDDC2 PNMA1 EPX CDHR1 SPNS3 DEPDC1B PLEKHA4 WWTR1 NUDT19 EXT2 JUNB ZNF174 FLT4 ARMH1 MANF STX16-NPEPL1 LYN ZNF280B DYSF FGF8 MAGED2 NCR2
SLC35E1 LIG4 MVB12A EN1 CORO6 PRDX2 PRRT1 DDX6 TWNK MPG PGBD5 FAM3B SYNDIG1 ATP5F1D SH2D3C ROCK1 CPQ TMC4 GADD45G PEX13 NHLRC3 NUDT14 MCF2 TNIP2 PSAP
BHLHE40 ZNF74 ATP2C1 BRAT1 A1BG TMEM79 ACSS1 CCDC97 SLFN11 SOCS5 DDX31 ACTR1A PIM2 TMEM63C TMC6 AP3S1 TMEM161B GPATCH2 MRPS35 PCBP2 RNFT2 TSPAN15 IL18R1 AKAP8L MROH1
CYB5R5 EIF1AY GMNN IQCF1 GZF1 ANKRD52 ASIC1 POLI UBE3D RPGR ARHGAP24 ZNF235 USF3 HSPA4 KLHL7 RADIL MAPK14 RBBP8 DDX60 YAE1 DGKA MGA SH2B1 KRTAP3-1 PSMF1
NKD1 POLR1E SEMA4A RILP MAP1LC3A TBCB TEF CLASP2 ZBTB21 SMIM29 PGM1 MXD3 LGALS3BP PPARD ATN1 SLC25A51 ARHGDIG NR1H2 POLR2H MRC2 C2CD2L CYP2C18 MTF2 KPNA1 CLIP4
TMTC4 HOMEZ H2AX CHD1 SLC71A1 GPR132 PURB RTF2 UBOX5 MTA1 NAA30 ITGB1 TYRO3 PSMD6 WHR1 KIAA1217 LMO1 ZNF823 NCEH1 MAP2K3 TCP11 PCGF5 ARHGAP33 SMIM12 MS4A5
LETM1 GNB2 GUCY2D BTG1 DGAT1 WDR88 CEP95 ZNF398 ZXDC GPR15LG PTH1R DCST2 SERPINB10 ITPR2 NR4A2 C5 CYP2R1 CRYM PRR5 PABPC1 SLC30A3 PROCR MEGF11 TTC23 TMEM63A
AGAP6 PTDSS2 GARS1 ISLR INTS10 MUC13 KIF13B CLIC1 CDKL4 CYTH4 TMEM256-PLSCR3 FIGLA IGLJ2 JMJD8 LPAR6 RBMX ZNF10 TRIP11 PIGQ UBXN2B NHP2 VPS4B GRTP1 TLCD4 VILL
ACO1 SIAH2 KIAA2013 YIF1A NIPAL3 ZNF460 ZNF335 RBM33 FANK1 CCL25 TMEM196 PDE1A LIG1 HTR3A NHERF2 CCT8L2 DDX17 FRS3 CD33 ESRP1 KCNG1 FHL2 GTF3C6 EIF2D FHAD1
KAT7 PDZD11 CDK15 NR2F1 TTC4 C2CD4C TSSK2 KLF4 KCNQ5 PPP1R12C GRIP2 SLC49A4 GSTP1 ZWINT HBP1 TAF11L14 MAPT MIA-RAB4B SRSF11 OR8S1 FLYWCH2 NAA25 SAXO1 C3AR1 GDAP2
GET4 TRAJ56 FLRT3 TRAJ50 MYO1D PLEKHA2 WNT2B EPHB3 CBL AMZ1 STIM1 ADAMTSL4 URGCP CSTF3 MRPL53 ACCS MCEMP1 AIMP2 TRAM1L1 SIRT1 SLC25A22 SUFU LIMS2 ZNF557 LFNG
MBOAT7 IFI27L1 SLC52A3 TTBK1 ANO1 DDHD1 USP20 LSM4 FCHSD2 ALDH7A1 ABCA3 GK STK4 UBE2W CDH23 ADGRB1 CDKN2C CILK1 ADGRB3 CDC42 PABIR2 DENND2A GSK3B ZNF225 TBCC
CA3 PER1 COPS2 TMEM170A ACHE CABLES2 E2F2 PREB REXO4 PALD1 S100A5 CSTF1 FAM162A CD53 RPL12 SMARCA2 BICDL1 TNFSF13 MIEF1 FAM149A LATS1 ZNF286A CXorf58 SP9 SP4
SPACA9 TCL1B ADM5 TATDN3 RBX1 SLCO3A1 CEP76 PIP ZGLP1 RPL19 YEATS4 TMED5 SMARCE1 AGGF1 NMRK2 CORO1B NOL11 NHLRC4 PLS3 WIPF1 DNAJA3 MINK1 SUSD4 STARD13 RNF146
CNTROB CDIP1 COL1A1 PUS1 RALGDS ARHGDIB FAM161A TNFAIP1 ZNF276 IGKJ2 MTFR2 BLOC1S3 SLC68A1 DNAJC4 PYGL ZNF737 IGSF9 CCDC18 CMTM7 ZFP64 CCND3 EIF3B KCNA2 ADAM22 PIK3CD
LRRC7 H3C1 STK17A PFAS GPALPP1 C20orf141 INTS15 SUMF1 CLN6 BBC3 RAB4B PXT1 IGHM HYAL2 MED26 INO80D PATL2 ARB2A SMIM35 TAMM41 HMG20A MCTP2 CAND2 TENT2 RALY
GPR108 CLN3 PIEZO1 MARCHF8 HK1 PSMD7 SRXN1 FGF17 CEACAM21 MOB4 TM6SF1 ZNF484 SLC38A2 TINF2 CLVS1 VPS39 RELT ELAVL4 PLD2 FPGS RMND1 MCCC1 KIAA1755 COPS3 TFR2
APOBEC3G TACC2 ARF6 AZI2 MZF1 RPL9 DLC1 RBL2 CCDC82 MOK PGGHG ABCC5 MRPS28 FAM174B DNAJB1 ISM2 ATG9A LRRIQ3 ADORA2A L3MBTL1 WSCD1 TRPM8 AMN1 SLC22A8 EOLA1
CCDC102A ZSWIM1 SH3D19 YIPF5 CCL17 KCTD18 ADARB2 DIDO1 LINC02694 MIDEAS SLCO5A1 NAA38 APIP SRD5A3 TIMM13 ARL6IP5 PACC1 ELAC1 SRFBP1 COLEC11 STAU1 NAV2 ANGPTL1 ETV5 CTNNBL1
TMEM131 NCF2 CCDC150 DCAKD PNPLA2 PCNX3 MAP6 MMP11 PPP5C ARHGEF37 NFS1 INHBE TRMT5 A3GALT2 CAND1 INTS6L MTBP IQSEC1 COPB1 ACP1 SH3BGRL3 RPL4 ZBTB37 RACGAP1 KDR
MAP2K4 BRAP AGXT FAM53B GPX5 NBPF12 SHBG RHOT1 BAIAP2 CPT1B ISG20 ZNF165 SLIT1 TLR3 STK16 IGLV7-43 CABYR RHEX RHOBTB3 HNRNPA0 ANKEF1 GOLPH3L CHD5 DOHH BANK1
CCDC171 DDC RPL35A ETV6 MTPN C11orf98 NCAPD2 MEA1 PPP1R9B LMTK2 EXOSC8 DUSP28 NCAPG FBXO6 ATP13A4 SHF SRSF2 FAM120B CA13 CMIP MET INTS6 MFSD11 CTSA C12orf60
PHF20 ATAD5 CLPB ATP1A1 TXLNA PRPF38A UBL5 ZFAND6 KMT5C PLAU GSTO2 CFP ASIC4 STAT5B ENPP2 SLC9C2 DNAJC10 TELO2 QTGAL SLC34A3 MLYCD ZDHHC11 SHQ1 MFF NBPF3
